GO term: eRF1 methyltransferase complex
Species: Aspergillus nidulans FGSC A4
Database: Gene Ontology annotations
Description: A protein complex required for the methylation of a glutamine (Gln) residue in the protein release factor eRF1. In S. cerevisiae, this complex consists of at least Trm112p and Mtq2p.
Identifier: GO:0035657
Synonyms: eRF1 MTase complex
Parent terms: is a methyltransferase complex
Aspect: cellular component
Evidence codes: IBA biological aspect of ancestor; IEA electronic annotation

Genes annotated directly (2):
- ANIA_02104 (S-adenosylmethionine-dependent MTQ2p-like methyltransferase): part of, IBA
- ANIA_10721 (RNA methylation protein TRM112): part of, IEA
